Organism: Homo sapiens
Source: Enrichr library HuBMAP ASCTplusB augmented 2022
Set type: marker genes of a cell type
Resource: https://hubmapconsortium.github.io/ccf-asct-reporter/

Genes (101):
- TRIB2 (tribbles pseudokinase 2)
- AUTS2 (activator of transcription and developmental regulator AUTS2)
- MAN1A1 (mannosidase alpha class 1A member 1)
- CYFIP2 (cytoplasmic FMR1 interacting protein 2)
- RAI2 (retinoic acid induced 2)
- SLC7A8 (solute carrier family 7 member 8)
- PLEKHA7 (pleckstrin homology domain containing A7)
- DACH1 (dachshund family transcription factor 1)
- LPCAT2 (lysophosphatidylcholine acyltransferase 2)
- GATA2 (GATA binding protein 2)
- LRRN2 (leucine rich repeat neuronal 2)
- MOB3B (MOB kinase activator 3B)
- FBLN5 (fibulin 5)
- CYP39A1 (cytochrome P450 family 39 subfamily A member 1)
- ANK3 (ankyrin 3)
- BAG1 (BAG cochaperone 1)
- C1orf115 (chromosome 1 open reading frame 115)
- KCNK5 (potassium two pore domain channel subfamily K member 5)
- LRRC4 (leucine rich repeat containing 4)
- CHN2 (chimerin 2)
- EMX2 (empty spiracles homeobox 2)
- ZNF704 (zinc finger protein 704)
- HSD11B2 (hydroxysteroid 11-beta dehydrogenase 2)
- ZNF385B (zinc finger protein 385B)
- RCAN2 (regulator of calcineurin 2)
- SH3GL2 (SH3 domain containing GRB2 like 2, endophilin A1)
- TBX2 (T-box transcription factor 2)
- VAMP2 (vesicle associated membrane protein 2)
- PALM3 (paralemmin 3)
- RNF150 (ring finger protein 150)
- DHRS3 (dehydrogenase/reductase 3)
- TIMP3 (TIMP metallopeptidase inhibitor 3)
- EMX1 (empty spiracles homeobox 1)
- LARGE2 (LARGE xylosyl- and glucuronyltransferase 2)
- PARM1 (prostate androgen-regulated mucin-like protein 1)
- PPARA (peroxisome proliferator activated receptor alpha)
- VSIG2 (V-set and immunoglobulin domain containing 2)
- ITPKB (inositol-trisphosphate 3-kinase B)
- SOCS2 (suppressor of cytokine signaling 2)
- SORL1 (sortilin related receptor 1)
- RASL11B (RAS like family 11 member B)
- HSPA2 (heat shock protein family A (Hsp70) member 2)
- KIT (KIT proto-oncogene, receptor tyrosine kinase)
- ZNF204P (zinc finger protein 204, pseudogene)
- MAST4 (microtubule associated serine/threonine kinase family member 4)
- TMTC1 (transmembrane O-mannosyltransferase targeting cadherins 1)
- MYLIP (myosin regulatory light chain interacting protein)
- BSPRY (B-box and SPRY domain containing)
- CADPS2 (calcium dependent secretion activator 2)
- RARB (retinoic acid receptor beta)
- SYT17 (synaptotagmin 17)
- SLC27A2 (solute carrier family 27 member 2)
- FOXO1 (forkhead box O1)
- TFCP2L1 (transcription factor CP2 like 1)
- PDZRN3 (PDZ domain containing ring finger 3)
- FOXQ1 (forkhead box Q1)
- NEBL (nebulette)
- TRPV4 (transient receptor potential cation channel subfamily V member 4)
- CTSH (cathepsin H)
- FLT1 (fms related receptor tyrosine kinase 1)
- WIPF3 (WAS/WASL interacting protein family member 3)
- NR3C2 (nuclear receptor subfamily 3 group C member 2)
- KLHL3 (kelch like family member 3)
- RALGPS1 (Ral GEF with PH domain and SH3 binding motif 1)
- SYK (spleen associated tyrosine kinase)
- PAQR5 (progestin and adipoQ receptor family member 5)
- PBX1 (PBX homeobox 1)
- AQP3 (aquaporin 3 (Gill blood group))
- ESRRB (estrogen related receptor beta)
- EFHD1 (EF-hand domain family member D1)
- COBL (cordon-bleu WH2 repeat protein)
- KIAA0040 (KIAA0040)
- RNF43 (ring finger protein 43)
- KCTD12 (potassium channel tetramerization domain containing 12)
- OR7E14P (olfactory receptor family 7 subfamily E member 14 pseudogene)
- MARVELD3 (MARVEL domain containing 3)
- ATP1B2 (ATPase Na+/K+ transporting subunit beta 2)
- LMO2 (LIM domain only 2)
- ACSS1 (acyl-CoA synthetase short chain family member 1)
- SATB1 (SATB homeobox 1)
- PRR15 (proline rich 15)
- MPPED2 (metallophosphoesterase domain containing 2)
- MAP7 (microtubule associated protein 7)
- SELENBP1 (selenium binding protein 1)
- TLE2 (TLE family member 2, transcriptional corepressor)
- PODXL (podocalyxin like)
- C1orf226 (chromosome 1 open reading frame 226)
- GALM (galactose mutarotase)
- LPL (lipoprotein lipase)
- CCNI2 (cyclin I family member 2)
- PIP5K1B (phosphatidylinositol-4-phosphate 5-kinase type 1 beta)
- ATP12A (ATPase H+/K+ transporting non-gastric alpha2 subunit)
- GATA3 (GATA binding protein 3)
- SELENOP (selenoprotein P)
- SGSM1 (small G protein signaling modulator 1)
- MTURN (maturin, neural progenitor differentiation regulator homolog)
- MPP7 (MAGUK p55 scaffold protein 7)
- RAB11FIP4 (RAB11 family interacting protein 4)
- PPFIBP2 (PPFIB scaffold protein 2)
- MAPK4 (mitogen-activated protein kinase 4)
- LLGL2 (LLGL scribble cell polarity complex component 2)

Set: Kidney Collecting Duct Epithelial cell - Kidney
